RFX2 (regulatory factor X2)
Homo sapiens, ChEA3 tissue library, cervix

Content: genes co-expressed with the factor in samples of this tissue

Co-expressed genes (300):
MS4A1, MROH7, F2RL3, RP11-6J24.3, SLC22A9, TEX35, ATP5MGL, MMP9, ITK, RPL10AP6, PAEP, DNAJC5B, IDNK, AC019181.3, PARVG, SMIM7, KLF8, CLEC17A, KIF6, FGD2, GGT6, USF3, RP11-130L8.3, TET2, RPL5P14,
GLRA3, BTF3P5, FCRL3, SEPTIN1, PIN4P1, SDHAF4, RASGRP4, CATIP, SHROOM4, ZNF169, RGPD1, DBP, NDST3, SPATA21, CASP16P, RP11-465B22.3, LCK, SYNPO2L, MMP12, AP000936.1, GLB1L3, RP11-16F15.2, IZUMO1, RP11-730A19.5, STK4,
ZNF430, CYB5R4, CD160, RP11-435F17.1, TSSC2, ADAMDEC1, SRGAP3, C16orf89, APOC2, CTB-134H23.2, SACK1F, PIK3CG, SPIB, AC105339.1, AKAP6, WNT2B, CTB-167G5.6, MYCBPAP, NCMAP, TSGA10, RPL21P65, TTC7B, AC005176.2, CRLF3, P2RY10,
RP11-124D2.7, MED28, HAP1, KLRG1, ATP6V1E2, RPL7P7, INGX, FAM186A, ELOC, PTCHD1, GPX2, TNRC18P1, GTF2IP11, SNTG1, TEC, CD22, HMGB1P13, TNNI2, RP11-114H23.3, INO80C, JCHAIN, CABP7, PIGH, RP11-435I10.4, REL,
RP11-310N16.1, DIS3L2, SCAND2P, FMO5, AC016712.1, UBE2W, SLC4A5, SIDT1, PLEKHM3, AL645728.1, ACTR3C, CHIT1, FKBP15, MAP3K13, CTC-281F24.3, ZNF708, RP11-163G10.2, GPR34, C8orf44, LRRC28, MOK, ZNF616, PRDM14, RPL34P34, VNN1,
ATOX1, ERV3-1, SLC47A2, BCL2L15, RPS7P15, CCDC152, SLC4A8, CAPS, LY75, CDHR3, SFT2D3, NFAM1, PCDHB13, LYRM7, CEP89, STOML1, DDX43, TRAF3, PTPRCAP, FAM193A, KLHL6, VAV1, FAM47E, ZNF665, ACBD7,
RP11-402K9.1, RAD51B, SLC16A10, ILDR2, RPL3P13, HNRNPA1P6, INKA2, ZNF544, RP11-631M6.2, AC069542.1, ACOT11, TUT7, PRKY, C9orf85, KLF2P4, RABGAP1L, CIITA, ART4, CRYBA1, CTD-2006C1.13, TRAT1, CTD-2542C24.2, RP11-631M6.3, ICOSLG, ARAP2,
TP53AIP1, RP11-386I23.1, RPL35P1, LIPN, POC1B, FAAP24, FCRL5, MMP19, RPP14, SEMA6B, RPL35P2, ZNF396, TMEM126A, SLC9A4, MKNK1, RPS3AP41, CMSS1, CCDC81, TMEM163, KCNMB3, FLG2, STK10, TEX14, RP4-591B8.2, JMJD1C,
AL592183.1, RP11-247I13.3, RPS15AP16, IRAG2, GCKR, GNAI3, TLL2, FOLR2, NMNAT1, WDR31, HNF4G, CXCL5, FGR, FRMD4B, FAM204A, CNTRL, AC104634.3, CWF19L2, OLA1P3, HPSE, CEP135, PLEKHD1, CFLAR, TM2D1, USP15,
MMP10, RP11-10G12.1, FCAR, MTRNR2L3, SLC27A1, GK5, AK9, DNTTIP2, PTGR2, MTRNR2L10, GHR, ZNF549, AMZ2P1, HLA-DQA2, PIK3R5, PRR23C, EREG, HACD4, ARL14EP, RP11-693N9.2, RP11-762H8.2, DNAJC28, C2orf81, SPATA6L, TSPAN14,
RPL21P28, MARCHF3, SLAMF1, RP11-644F5.10, ZNF382, PKD1L2, RP11-461G12.2, GRK3, RPL21P1, IL7R, RPL17P50, RPL23AP18, EYA3, RP11-428G5.7, AKR7L, FAM161B, RP11-18B3.2, SNX31, JARID2, PPP1R17, RP11-1085N6.1, RP11-57G10.1, LIX1, CEP68, SERPINA10,
EIF2S2P5, MAP1LC3C, RP11-382D8.5, GPR155, RASGRP1, HYAL4, APOC1, RPL10P5, AC011933.2, TNFSF18, SLC31A2, ZNF431, ZNF675, CTD-2184D3.1, RPS27P23, HOPX, PYHIN1, FBXL20, AP3S2, IGLC7, RP11-456P18.2, NLRP8, PPIAP32, HLA-DQA1, RP11-608O8.2
